phobic disorder
Danio rerio, Alliance of Genome Resources disease annotations

An anxiety disorder where fear and anxiety are triggered by a specific stimulus or situation.

Identifier: DOID:591
Synonyms: Claustrophobia; claustrophobias; Phobia; phobias; phobic disorders; school phobia
Parent terms: is a anxiety disorder
Child terms with annotated genes: social phobia (2)
Evidence codes: IEA electronic annotation

Associated genes (3):
- hrasb (HRas proto-oncogene, GTPase b): implicated via orthology, IEA based on HRAS (Hsa)
- med12 (mediator complex subunit 12): implicated via orthology, IEA based on MED12 (Hsa)
- hrasa (HRas proto-oncogene, GTPase a): implicated via orthology, IEA based on HRAS (Hsa)

Further genes annotated to more specific terms (2):
cntnap2a, cntnap2b
